Gene set: Cholestasis of pregnancy
Species: Homo sapiens
Database: Enrichr library DisGeNET
Set type: genes associated with a disease
Resource: https://www.disgenet.org

Genes (46):
FGF19, CD59, FAM215A, ERP29, HLA-B, F2R, VCAM1, SSTR4, NR1H4, ADRA1A, ACE, IL6, HDAC3, PPARG, NR1I2, GGTLC1, BW16, HLA-C, ATP8B1, ABCB11, LINC02210-CRHR1, ABCB4, GPR42, CXCR6, ABCC3,
TNF, PNPLA3, CRHR1, ACKR3, HLA-DPB1, TERC, LPAR2, EDNRA, IL18, HLA-A, MIR148A, GPBAR1, OXTR, ACTG2, ABCG2, NR1I3, ABCC2, IL4, ADRA2B, BRS3, LOC102724197
